# palmitoyltransferase activity

Organism: Mus musculus
Source: Gene Ontology annotations
Aspect: molecular function
Evidence codes: IBA biological aspect of ancestor; IDA direct assay; IEA electronic annotation; IMP mutant phenotype; ISO sequence orthology; ISS sequence or structural similarity

Catalysis of the transfer of a palmitoyl (CH3-[CH2]14-CO-) group to an acceptor molecule.

Genes annotated directly (15):
- Hhat (hedgehog acyltransferase): enables, IMP PMID:15075292; IBA
- Zdhhc1 (zinc finger, DHHC domain containing 1): enables, IDA PMID:15603741; IEA; ISO
- Zdhhc13 (zinc finger, DHHC domain containing 13): enables, IDA PMID:18794299; IEA
- Zdhhc15 (zinc finger, DHHC domain containing 15): enables, IDA PMID:15603741; IEA; ISO
- Zdhhc16 (zinc finger, DHHC domain containing 16): enables, IDA PMID:26644582; IEA; IBA; ISO
- Zdhhc17 (zinc finger, DHHC domain containing 17): enables, IDA PMID:15603741; IEA; ISO
- Zdhhc18 (zinc finger, DHHC domain containing 18): enables, IDA (has input Dlg4) PMID:15603741; IDA (has input Gap43) PMID:15603741; IDA (has input Gnas) PMID:15603741; IDA (has input Hras) PMID:15603741; 5 more
- Zdhhc2 (zinc finger, DHHC domain containing 2): enables, IDA PMID:15603741; IEA; ISO
- Zdhhc20 (zinc finger, DHHC domain containing 20): enables, IEA; ISS; ISO
- Zdhhc21 (zinc finger, DHHC domain containing 21): enables, IDA PMID:19956733; IEA; ISO; ISO (part of positive regulation of nitric-oxide synthase activity; occurs in Golgi membrane; has input Nos3) PMID:16864653
- Zdhhc3 (zinc finger, DHHC domain containing 3): enables, IDA PMID:15603741; IEA; ISO; ISO (part of protein palmitoylation; part of protein localization to photoreceptor outer segment; occurs in eye photoreceptor cell; occurs in retina; occurs in Golgi apparatus) PMID:27613864
- Zdhhc5 (zinc finger, DHHC domain containing 5): enables, IDA PMID:22325201; IDA PMID:41182177; IEA; IBA; 1 more
- Zdhhc6 (zinc finger, DHHC domain containing 6): enables, IEA; ISS; ISO
- Zdhhc7 (zinc finger, DHHC domain containing 7): enables, IDA PMID:15603741; IEA; ISO
- Zdhhc8 (zinc finger, DHHC domain containing 8): enables, IEA; ISO; IBA

Genes annotated directly: enables, IEA; ISO (4):
- Zdhhc4 (zinc finger, DHHC domain containing 4)
- Zdhhc12 (zinc finger, DHHC domain containing 12)
- Zdhhc9 (zinc finger, DHHC domain containing 9)
- Zdhhc14 (zinc finger, DHHC domain containing 14)

Genes annotated directly: enables, IEA (6):
Zdhhc11, Zdhhc19, Zdhhc22, Zdhhc23, Zdhhc24, Zdhhc25

Further genes annotated to more specific terms (13):
- Cpt1a (carnitine palmitoyltransferase 1a, liver)
- Cpt1b (carnitine palmitoyltransferase 1b, muscle)
- Cpt1c (carnitine palmitoyltransferase 1c)
- Cpt2 (carnitine palmitoyltransferase 2)
- Glul (glutamate-ammonia ligase)
- Gm6993 (predicted gene 6993)
- Lrat (lecithin-retinol acyltransferase (phosphatidylcholine-retinol-O-acyltransferase))
- Sptlc1 (serine palmitoyltransferase, long chain base subunit 1)
- Sptlc2 (serine palmitoyltransferase, long chain base subunit 2)
- Sptlc3 (serine palmitoyltransferase, long chain base subunit 3)
- Sptssa (serine palmitoyltransferase, small subunit A)
- Sptssb (serine palmitoyltransferase, small subunit B)
- Ykt6 (YKT6 v-SNARE homolog (S. cerevisiae))

Identifier: GO:0016409
Parent terms: is a acyltransferase activity, transferring groups other than amino-acyl groups
Child terms with annotated genes: O-palmitoyltransferase activity (5); C-palmitoyltransferase activity (6); protein-cysteine S-palmitoyltransferase activity (27)
